# Dravet syndrome ORPHA:33069

Organism: Homo sapiens
Source: Enrichr library Orphanet Augmented 2021
Set type: genes associated with a disease
Resource: http://www.orphadata.org/

Genes (105):
GRIA1, SCN1A, DCLK1, GABRA1, GABRB1, ASTN1, TMEM196, ACTL6B, RAB3C, SNAP91, CLVS2, RBFOX1, SNAP25, KCNC1, RIT2, GFAP, CACNG3, ATP2B2, KCNJ9, ATP2B3, SRRM4, TCEAL6, STMN4, PSD2, TNR,
ADCYAP1R1, SCN1B, GABRG1, GABRG2, STXBP1, SCN2A, CAMK2A, NTRK3, SLC17A6, PLPPR4, SLITRK1, MAP2, PLP1, KCTD16, OLFM3, PAK5, ADGRB3, ANK2, VSTM2A, SLITRK2, CACNA1B, SYT1, ELAVL3, AMER2, KCNC2,
CNTNAP5, FAIM2, GAD2, CNTN2, SCRT1, GRIN2B, C11orf87, PPFIA2, ADGRA1, NEUROD6, OPCML, SLC6A1, ERC2, STMN2, CPLX2, HTR5A, GRIA4, CADM2, NCAN, BRINP2, KIF1B, UNC79, ZDHHC22, GRM3, TTLL7,
GRIA2, CELF4, SYNPR, SPHKAP, NXPH1, SLC1A2, MMD2, TCEAL5, KIF5A, ST8SIA3, SNCB, CA10, VSTM2B, PTPN5, PCDH19, SCN9A, NSG2, SCN3B, FRMPD4, UNC13A, NOVA1, GRM5, TRPM3, GAP43, TMEM151B,
TMEM130, NRXN1, MAGI2, GRM1, LRRTM3
